GO term: glycine catabolic process
Species: Arabidopsis thaliana
Database: Gene Ontology annotations
Description: The chemical reactions and pathways resulting in the breakdown of glycine.
Identifier: GO:0006546
Synonyms: glycine breakdown; glycine catabolism; glycine degradation
Parent terms: is a glycine metabolic process; is a amino acid catabolic process; is a proteinogenic amino acid catabolic process
Child terms with annotated genes: glycine decarboxylation via glycine cleavage system (8)
Aspect: biological process
Evidence codes: IEA electronic annotation; IMP mutant phenotype; TAS traceable author statement

Genes annotated directly (4):
- GLDP2 (glycine decarboxylase P-protein 2): involved in, IEA
- LIP1: acts upstream of or within, TAS PMID:9808738
- AT1G11860 (Glycine cleavage T-protein family): involved in, IEA
- GLDP1 (glycine decarboxylase P-protein 1): acts upstream of or within, IMP PMID:17496108 | involved in, IEA

Further genes annotated to more specific terms (5):
AT1G32470 AT1G60990 AT2G04540 AT2G35120 GDCH
